Organism: Drosophila melanogaster
Source: Gene Ontology annotations
Aspect: molecular function
Evidence codes: IDA direct assay

Shown not to apply (1):
- bib (big brain): enables, IDA PMID:19467350

Further genes annotated to more specific terms (7):
AQP Drip Eglp1 Eglp2 Eglp3 Eglp4 Prip

GO term: water transmembrane transporter activity
Enables the transfer of water (H2O) from one side of a membrane to the other.
Identifier: GO:0005372
Parent terms: is a transmembrane transporter activity
Child terms with annotated genes: water channel activity (7)
